hemorrhagic cystitis
Saccharomyces cerevisiae S288C, Alliance of Genome Resources disease annotations

A cystitis that is characterized by dysuria, hematuria and hemorrhage located in the lower urinary tract.

Identifier: DOID:0050859
Parent terms: is a cystitis
Evidence codes: IEA electronic annotation

Associated genes (1):
- GLR1 (glutathione-disulfide reductase GLR1): marker via orthology, IEA based on Gsr (Rno)
